Gene list: animal organ morphogenesis (GO:0009887)
Species: Drosophila melanogaster
Database: FlyEnrichr library GO Biological Process GeneRIF
Set type: genes linked to the term through PubMed papers that mention both

Genes (10):
aop Atf3 Dll en ey fra Lmx1a Scr shg tyn
